swayback
Homo sapiens, Harmonizome dataset DISEASES Text-mining Gene-Disease Association Evidence Scores

Set type: disease
Association: gene-disease associations from automated text-mining of biomedical literature
Measurement: association by text-mining

Genes (12):
CNPY3, TRERF1, CP, TDO2, DBH, RUNX2, TYR, HFE, ATM, GPX5, GPX4, GPX1
